Gene list: Endothelial Cell Lung CL:0000115
Species: Mus musculus
Database: Enrichr library Tabula Muris
Set type: marker genes of a cell type
Resource: https://tabula-muris.ds.czbiohub.org/

Genes (87):
- Acer2 (alkaline ceramidase 2)
- Ackr5 (atypical chemokine receptor 5)
- Acvrl1 (activin A receptor, type II-like 1)
- Adcy4 (adenylate cyclase 4)
- Afap1l1 (actin filament associated protein 1-like 1)
- Aqp1 (aquaporin 1)
- Arhgef15 (Rho guanine nucleotide exchange factor 15)
- Bst2 (bone marrow stromal cell antigen 2)
- Calcrl (calcitonin receptor-like)
- Cav1 (caveolin 1, caveolae protein)
- Cav2 (caveolin 2)
- Cd200 (CD200 molecule)
- Cd93 (CD93 antigen)
- Cdh5 (cadherin 5)
- Cldn5 (claudin 5)
- Clec14a (C-type lectin domain family 14, member a)
- Clec1a (C-type lectin domain family 1, member a)
- Clic5 (chloride intracellular channel 5)
- Crip2 (cysteine rich protein 2)
- Cyp4b1 (cytochrome P450, family 4, subfamily b, polypeptide 1)
- Dusp3 (dual specificity phosphatase 3 (vaccinia virus phosphatase VH1-related))
- Ece1 (endothelin converting enzyme 1)
- Ecscr (endothelial cell surface expressed chemotaxis and apoptosis regulator)
- Efnb2 (ephrin B2)
- Egfl7 (EGF-like domain 7)
- Ehd4 (EH-domain containing 4)
- Emcn (endomucin)
- Eng (endoglin)
- Epas1 (endothelial PAS domain protein 1)
- Esam (endothelial cell-specific adhesion molecule)
- F11r (F11 receptor)
- Fkbp1a (FK506 binding protein 1a)
- Flt1 (FMS-like tyrosine kinase 1)
- Flt4 (FMS-like tyrosine kinase 4)
- Fmo1 (flavin containing monooxygenase 1)
- Gata2 (GATA binding protein 2)
- Gimap6 (GTPase, IMAP family member 6)
- Gpihbp1 (GPI-anchored HDL-binding protein 1)
- Hilpda (hypoxia inducible lipid droplet associated)
- Hpgd (hydroxyprostaglandin dehydrogenase 15 (NAD))
- Hyal2 (hyaluronoglucosaminidase 2)
- Icam2 (intercellular adhesion molecule 2)
- Id1 (inhibitor of DNA binding 1, HLH protein)
- Jup (junction plakoglobin)
- Kdr (kinase insert domain protein receptor)
- Ldb2 (LIM domain binding 2)
- Lrrc8a (leucine rich repeat containing 8A VRAC subunit A)
- Lyve1 (lymphatic vessel endothelial hyaluronan receptor 1)
- Mmrn2 (multimerin 2)
- Myct1 (myc target 1)
- Myzap (myocardial zonula adherens protein)
- Nherf2 (NHERF family PDZ scaffold protein 2)
- Pecam1 (platelet/endothelial cell adhesion molecule 1)
- Pitpnc1 (phosphatidylinositol transfer protein, cytoplasmic 1)
- Pllp (plasma membrane proteolipid)
- Pltp (phospholipid transfer protein)
- Plvap (plasmalemma vesicle associated protein)
- Podxl (podocalyxin-like)
- Ppp1r16b (protein phosphatase 1, regulatory subunit 16B)
- Ptprb (protein tyrosine phosphatase receptor type B)
- Ramp2 (receptor (calcitonin) activity modifying protein 2)
- Rasip1 (Ras interacting protein 1)
- Ripply3 (ripply transcriptional repressor 3)
- S100a16 (S100 calcium binding protein A16)
- S1pr1 (sphingosine-1-phosphate receptor 1)
- Cd36 (CD36 molecule)
- Sema3f (sema domain, immunoglobulin domain (Ig), short basic domain, secreted, (semaphorin) 3F)
- Sema6a (sema domain, transmembrane domain (TM), and cytoplasmic domain, (semaphorin) 6A)
- Slco2a1 (solute carrier organic anion transporter family, member 2a1)
- Smad6 (SMAD family member 6)
- Sox17 (SRY (sex determining region Y)-box 17)
- Sox18 (SRY (sex determining region Y)-box 18)
- Sox7 (SRY (sex determining region Y)-box 7)
- Stab1 (stabilin 1)
- Stmn2 (stathmin-like 2)
- Tcn2 (transcobalamin 2)
- Tek (TEK receptor tyrosine kinase)
- Thbd (thrombomodulin)
- Tie1 (tyrosine kinase with immunoglobulin-like and EGF-like domains 1)
- Tinagl1 (tubulointerstitial nephritis antigen-like 1)
- Tm4sf1 (transmembrane 4 superfamily member 1)
- Tmem100 (transmembrane protein 100)
- Tnfsf10 (tumor necrosis factor (ligand) superfamily, member 10)
- Tspan13 (tetraspanin 13)
- Tspan18 (tetraspanin 18)
- Tspan7 (tetraspanin 7)
- Ushbp1 (USH1 protein network component harmonin binding protein 1)
